Decreased Effector Memory T-helper Cell Number (MP:0013771)
Mus musculus, Enrichr library KOMP2 Mouse Phenotypes 2022

Set type: genes associated with a phenotype
Resource: https://www.mousephenotype.org/

Genes (11):
- Duoxa2 (dual oxidase maturation factor 2)
- Flt3 (FMS-like tyrosine kinase 3)
- Sik3 (SIK family kinase 3)
- Asb2 (ankyrin repeat and SOCS box-containing 2)
- Psmb11 (proteasome (prosome, macropain) subunit, beta type, 11)
- Tmem60 (transmembrane protein 60)
- Hcar1 (hydrocarboxylic acid receptor 1)
- Trim9 (tripartite motif-containing 9)
- Cd38 (CD38 antigen)
- Clock (clock circadian regulator)
- Card11 (caspase recruitment domain family, member 11)
